PSD3 (Homo sapiens): relations recorded in curated interaction databases

PSD3 interacts with ARAP1 (BioGRID) [PMID 21275903]; ARF6 (BioGRID) [PMID 34079125]; B2M (IntAct) [PMID 28169297]; C11orf52 (BioGRID) [PMID 34079125]; CAV1 (BioGRID) [PMID 34079125]; CDC42 (BioGRID) [PMID 31871319]; CNOT9 (BioGRID) [PMID 29395067]; COPA (BioGRID) [PMID 35271311]; COPB2 (BioGRID) [PMID 35271311]; CTDSPL (IntAct/BioGRID) [PMID 27880917]; CXADR (BioGRID) [PMID 34079125]; DCP1A (BioGRID) [PMID 29395067]; DIRAS3 (BioGRID) [PMID 34079125]; DNAJC5 (BioGRID) [PMID 33957083]; EEF1AKMT3 (BioGRID) [PMID 33961781]; EPB41L4A (BioGRID) [PMID 34079125]; FGFR4 (IntAct/BioGRID) [PMID 35384245]; FLOT1 (BioGRID) [PMID 34079125]; GJA1 (BioGRID) [PMID 34079125]; KCNJ2 (IntAct) [PMID 32541000]; KRAS (BioGRID) [PMID 34079125]; LAMP1 (BioGRID) [PMID 34079125]; LAMP3 (BioGRID) [PMID 34079125]; LAMTOR1 (BioGRID) [PMID 34079125]; LCK (BioGRID) [PMID 34079125].
PSD3 interacts with LYN (BioGRID) [PMID 34079125]; MARCKS (BioGRID) [PMID 34079125]; MLH1 (BioGRID) [PMID 17148452]; MX1 (BioGRID) [PMID 25447205]; NPAS1 (BioGRID) [PMID 33961781]; NRAS (BioGRID) [PMID 30639242]; OCLN (BioGRID) [PMID 34079125]; PMS2 (BioGRID) [PMID 17148452]; PTPRA (IntAct/BioGRID) [PMID 27880917]; PTPRG (IntAct/BioGRID) [PMID 27880917]; RAB11A (BioGRID) [PMID 37232246]; RAB2A (BioGRID) [PMID 34079125]; RAB35 (BioGRID) [PMID 34079125]; RAC1 (BioGRID) [PMID 31871319]; RAC2 (BioGRID) [PMID 31871319]; RAC3 (BioGRID) [PMID 31871319]; RHOB (BioGRID) [PMID 34079125]; RHOF (BioGRID) [PMID 31871319]; RHOG (BioGRID) [PMID 31871319]; RHOJ (BioGRID) [PMID 31871319]; RHOQ (BioGRID) [PMID 31871319]; SFN (IntAct) [PMID 36931259]; SMC1A (BioGRID) [PMID 31010829]; SMC3 (BioGRID) [PMID 31010829]; STAG2 (BioGRID) [PMID 31010829].
PSD3 interacts with TRIM67 (BioGRID) [PMID 36215168]; VIRMA (BioGRID) [PMID 29507755]; WAPL (BioGRID) [PMID 31010829]; YWHAB (IntAct/BioGRID) [PMID 36931259]; YWHAE (IntAct/BioGRID) [PMID 36931259]; YWHAG (IntAct/BioGRID) [PMID 36931259]; YWHAH (IntAct/BioGRID) [PMID 28514442, 33961781, 36931259]; YWHAQ (IntAct/BioGRID) [PMID 36931259]; YWHAZ (IntAct/BioGRID) [PMID 35271311, 36931259]; ZFPL1 (BioGRID) [PMID 34079125]; ZYX (BioGRID) [PMID 34079125].